# autosomal dominant Robinow syndrome 3

Organism: Homo sapiens
Source: Rat Genome Database disease ontology annotations
Evidence codes: IAGP association of genotype and phenotype

A Robinow syndrome characterized by autosomal dominant inheritance of mesomelia, genital hypoplasia, and distinctive facial features comprising frontal bossing, prominent eyes, and a depressed nasal bridge that has material basis in heterozygous mutation in the DVL3 gene on chromosome 3q27.

Genes annotated directly (2):
- DVL3 (dishevelled segment polarity protein 3): IAGP from ClinVar; IAGP from OMIM; IAGP from ClinVar PMID:17576681; 3 more
- FZD2 (frizzled class receptor 2): IAGP from ClinVar PMID:25741868

Identifier: DOID:0060767
Synonyms: DRS3; DVL3-RELATED CONDITION
Parent terms: is a autosomal dominant disease; is a Robinow syndrome
